Organism: Homo sapiens
Source: Gene Ontology annotations
Aspect: biological process
Evidence codes: IBA biological aspect of ancestor; IEA electronic annotation; IMP mutant phenotype; ISS sequence or structural similarity

Genes annotated directly (2):
- CFAP54 (cilia and flagella associated protein 54): involved in, ISS; IEA
- DRC4 (dynein regulatory complex subunit 4): involved in, IMP PMID:27472056

Genes annotated directly: involved in, IBA (15):
- DNAH6 (dynein axonemal heavy chain 6)
- DNAH7 (dynein axonemal heavy chain 7)
- DNAH17 (dynein axonemal heavy chain 17)
- DNAH11 (dynein axonemal heavy chain 11)
- DYNC2H1 (dynein cytoplasmic 2 heavy chain 1)
- DNAH5 (dynein axonemal heavy chain 5)
- DNAH14 (dynein axonemal heavy chain 14)
- DNAH3 (dynein axonemal heavy chain 3)
- DNAH9 (dynein axonemal heavy chain 9)
- DNAI3 (dynein axonemal intermediate chain 3)
- RSPH9 (radial spoke head component 9)
- DNHD1 (dynein heavy chain domain 1)
- DNAH2 (dynein axonemal heavy chain 2)
- DNAH10 (dynein axonemal heavy chain 10)
- DNAH8 (dynein axonemal heavy chain 8)

Genes annotated directly: involved in, IEA (4):
- CFAP46 (cilia and flagella associated protein 46)
- RSPH4A (radial spoke head component 4A)
- MAFIP (MAFF interacting protein)
- RSPH6A (radial spoke head 6 homolog A)

Genes annotated directly: involved in, IEA; IBA (5):
TEKT5, TEKT1, TEKT4, TEKT2, TEKT3

Further genes annotated to more specific terms (192):
ADCY3, AKAP3, AKAP4, ARMC12, ARMC2, ARMC3, ATP1A4, ATP2B4, BBOF1, BBS2, CABS1, CATSPER1, CATSPER2, CATSPER3, CATSPER4, CATSPERB, CATSPERD, CATSPERE, CATSPERG, CATSPERH, CATSPERQ, CATSPERT, CATSPERZ, CCDC146, CCDC181,
CCDC38, CCDC39, CCDC40, CCNYL1, CEP128, CEP131, CEP78, CFAP107, CFAP126, CFAP141, CFAP144, CFAP157, CFAP161, CFAP20, CFAP206, CFAP210, CFAP251, CFAP276, CFAP43, CFAP44, CFAP45, CFAP47, CFAP52, CFAP53, CFAP58,
CFAP61, CFAP65, CFAP68, CFAP69, CFAP77, CFAP90, CFAP95, CFAP97D1, CIMAP1A, CIMIP2A, CIMIP2C, CLXN, CYB5D1, DDX4, DNAAF11, DNAAF5, DNAAF6, DNAH1, DNAH12, DNAI1, DNAJB13, DNALI1, DRC1, DRC10, DRC11,
DRC2, DRC3, DRC5, DRC7, DRC8, DRC9, DUSP21, DYDC1, DYNLL2, DZIP1, EFCAB6, EFCAB9, EFHB, EFHC1, EFHC2, ENKUR, FAM170A, FBXL13, FSIP2, GAPDHS, GARIN2, GK2, HOATZ, IFT81, ING2,
INTS13, IQUB, KLC3, LDHC, LRRC23, LRRC46, LZTFL1, MEIG1, MNS1, MYCBPAP, NME5, NME7, NME8, NSUN7, ODAD1, ODAD2, ODAD3, ODAD4, PACRG, PFN4, PIERCE1, PIERCE2, PRM3, PRSS55, PSMA1,
PSMA2, PSMA3, PSMA4, PSMA5, PSMA6, PSMA7, PSMA8, PSMB1, PSMB2, PSMB3, PSMB4, PSMB5, PSMB6, PSMB7, PSME3, PSME4, QRICH2, RIBC1, RIBC2, ROPN1, ROPN1B, ROPN1L, RSPH1, RSPH14, RSPH3,
SAXO4, SEPTIN12, SEPTIN4, SLC22A16, SLC9B1, SLC9B2, SMCP, SORD, SPACA9, SPAG8, SPEF2, SPEM1, SPEM3, SPMIP10, SPMIP11, SPMIP6, SPMIP8, SPMIP9, TBC1D21, TEKTIP1, TEKTL1, TEX101, TLE6, TMEM217, TMEM232,
TNP1, TPGS1, TSSK4, TSSK6, TTC12, TTC21A, TTLL1, TTLL3, TTLL5, TTLL8, TUBA1A, TUBA3D, TUBB4B, TXNDC2, VDAC3, YIF1B, ZMYND12

GO term: cilium movement involved in cell motility
Movement of cilia mediated by motor proteins that contributes to the movement of a cell.
Identifier: GO:0060294
Parent terms: is a cilium movement; part of cilium-dependent cell motility
Child terms with annotated genes: flagellated sperm motility (206)
